microRNA set: activation of phospholipase C activity (GO:0007202)
Species: Homo sapiens
Database: miEAA, GO Annotations indirect mature

microRNAs (458):
hsa-let-7a-5p, hsa-miR-1-3p, hsa-miR-1-5p, hsa-miR-101-5p, hsa-miR-106a-5p, hsa-miR-106b-3p, hsa-miR-106b-5p, hsa-miR-10a-5p, hsa-miR-1183, hsa-miR-1200, hsa-miR-122-5p, hsa-miR-1224-3p, hsa-miR-122b-3p, hsa-miR-1234-3p, hsa-miR-1236-3p, hsa-miR-1238-3p, hsa-miR-1238-5p, hsa-miR-124-3p, hsa-miR-1244, hsa-miR-1245b-5p, hsa-miR-1249-5p, hsa-miR-1256, hsa-miR-125a-5p, hsa-miR-125b-5p, hsa-miR-126-5p,
hsa-miR-1260a, hsa-miR-1260b, hsa-miR-1269a, hsa-miR-1269b, hsa-miR-1275, hsa-miR-1276, hsa-miR-128-3p, hsa-miR-1287-5p, hsa-miR-1288-3p, hsa-miR-1289, hsa-miR-129-5p, hsa-miR-1296-3p, hsa-miR-130b-5p, hsa-miR-132-3p, hsa-miR-1321, hsa-miR-133a-3p, hsa-miR-133a-5p, hsa-miR-133b, hsa-miR-135a-5p, hsa-miR-137-3p, hsa-miR-141-3p, hsa-miR-141-5p, hsa-miR-142-3p, hsa-miR-143-5p, hsa-miR-145-5p,
hsa-miR-146a-5p, hsa-miR-146b-5p, hsa-miR-149-3p, hsa-miR-150-5p, hsa-miR-155-5p, hsa-miR-16-5p, hsa-miR-17-3p, hsa-miR-17-5p, hsa-miR-181b-2-3p, hsa-miR-181b-3p, hsa-miR-1827, hsa-miR-186-3p, hsa-miR-188-3p, hsa-miR-18a-3p, hsa-miR-18b-3p, hsa-miR-1910-3p, hsa-miR-192-5p, hsa-miR-193b-3p, hsa-miR-193b-5p, hsa-miR-1976, hsa-miR-200a-3p, hsa-miR-200b-3p, hsa-miR-200c-3p, hsa-miR-203a-3p, hsa-miR-204-5p,
hsa-miR-20a-5p, hsa-miR-20b-5p, hsa-miR-21-3p, hsa-miR-21-5p, hsa-miR-211-5p, hsa-miR-212-5p, hsa-miR-215-5p, hsa-miR-218-5p, hsa-miR-219a-5p, hsa-miR-221-3p, hsa-miR-221-5p, hsa-miR-222-3p, hsa-miR-223-5p, hsa-miR-224-5p, hsa-miR-2276-5p, hsa-miR-2355-5p, hsa-miR-23a-3p, hsa-miR-23a-5p, hsa-miR-23b-5p, hsa-miR-24-3p, hsa-miR-2467-3p, hsa-miR-25-3p, hsa-miR-25-5p, hsa-miR-26a-5p, hsa-miR-26b-5p,
hsa-miR-27a-3p, hsa-miR-27a-5p, hsa-miR-27b-3p, hsa-miR-2861, hsa-miR-301b-3p, hsa-miR-302a-3p, hsa-miR-302b-3p, hsa-miR-302c-3p, hsa-miR-302d-3p, hsa-miR-302e, hsa-miR-3065-5p, hsa-miR-3074-3p, hsa-miR-30a-5p, hsa-miR-31-5p, hsa-miR-3120-5p, hsa-miR-3126-5p, hsa-miR-3128, hsa-miR-3130-3p, hsa-miR-3135b, hsa-miR-3142, hsa-miR-3156-3p, hsa-miR-3156-5p, hsa-miR-3157-3p, hsa-miR-3157-5p, hsa-miR-3159,
hsa-miR-3160-3p, hsa-miR-3170, hsa-miR-3183, hsa-miR-3192-5p, hsa-miR-3198, hsa-miR-32-5p, hsa-miR-335-5p, hsa-miR-338-5p, hsa-miR-340-5p, hsa-miR-34b-3p, hsa-miR-3606-3p, hsa-miR-361-3p, hsa-miR-3612, hsa-miR-3613-3p, hsa-miR-3620-3p, hsa-miR-3622b-5p, hsa-miR-363-3p, hsa-miR-3652, hsa-miR-3658, hsa-miR-3667-3p, hsa-miR-367-3p, hsa-miR-3679-3p, hsa-miR-3686, hsa-miR-369-3p, hsa-miR-3691-5p,
hsa-miR-372-3p, hsa-miR-373-3p, hsa-miR-374a-5p, hsa-miR-374b-5p, hsa-miR-374c-5p, hsa-miR-376b-5p, hsa-miR-376c-5p, hsa-miR-377-5p, hsa-miR-378j, hsa-miR-382-3p, hsa-miR-3918, hsa-miR-3922-5p, hsa-miR-3927-5p, hsa-miR-3929, hsa-miR-3973, hsa-miR-409-3p, hsa-miR-412-3p, hsa-miR-423-3p, hsa-miR-4251, hsa-miR-4252, hsa-miR-4256, hsa-miR-4257, hsa-miR-4270, hsa-miR-4279, hsa-miR-4286,
hsa-miR-429, hsa-miR-4294, hsa-miR-4303, hsa-miR-4309, hsa-miR-4317, hsa-miR-432-3p, hsa-miR-4323, hsa-miR-4324, hsa-miR-4329, hsa-miR-4420, hsa-miR-4430, hsa-miR-4433a-3p, hsa-miR-4433b-3p, hsa-miR-4438, hsa-miR-4441, hsa-miR-4446-5p, hsa-miR-4470, hsa-miR-4478, hsa-miR-4480, hsa-miR-4481, hsa-miR-4487, hsa-miR-4496, hsa-miR-4510, hsa-miR-4511, hsa-miR-4515,
hsa-miR-4525, hsa-miR-4534, hsa-miR-454-5p, hsa-miR-455-3p, hsa-miR-4649-3p, hsa-miR-4652-3p, hsa-miR-4658, hsa-miR-4659a-3p, hsa-miR-4659b-3p, hsa-miR-4665-5p, hsa-miR-4667-3p, hsa-miR-4668-3p, hsa-miR-4685-5p, hsa-miR-4691-3p, hsa-miR-4695-3p, hsa-miR-4698, hsa-miR-4722-3p, hsa-miR-4722-5p, hsa-miR-4723-3p, hsa-miR-4723-5p, hsa-miR-4728-5p, hsa-miR-4731-5p, hsa-miR-4738-3p, hsa-miR-4739, hsa-miR-4740-3p,
hsa-miR-4740-5p, hsa-miR-4742-3p, hsa-miR-4743-3p, hsa-miR-4745-5p, hsa-miR-4750-3p, hsa-miR-4752, hsa-miR-4753-3p, hsa-miR-4755-5p, hsa-miR-4756-5p, hsa-miR-4757-5p, hsa-miR-4758-5p, hsa-miR-4762-5p, hsa-miR-4768-3p, hsa-miR-4768-5p, hsa-miR-4775, hsa-miR-4782-5p, hsa-miR-4793-3p, hsa-miR-4795-3p, hsa-miR-484, hsa-miR-485-5p, hsa-miR-490-3p, hsa-miR-491-5p, hsa-miR-496, hsa-miR-498-5p, hsa-miR-5006-3p,
hsa-miR-500a-5p, hsa-miR-501-5p, hsa-miR-5010-5p, hsa-miR-503-3p, hsa-miR-504-3p, hsa-miR-508-5p, hsa-miR-5088-3p, hsa-miR-5089-5p, hsa-miR-511-3p, hsa-miR-512-3p, hsa-miR-513a-3p, hsa-miR-513c-3p, hsa-miR-518c-5p, hsa-miR-5196-3p, hsa-miR-519d-3p, hsa-miR-520a-3p, hsa-miR-520b-3p, hsa-miR-520c-3p, hsa-miR-520d-3p, hsa-miR-520e-3p, hsa-miR-520g-3p, hsa-miR-520h, hsa-miR-521, hsa-miR-526b-3p, hsa-miR-539-5p,
hsa-miR-541-5p, hsa-miR-542-5p, hsa-miR-544b, hsa-miR-548a-5p, hsa-miR-548ab, hsa-miR-548ad-5p, hsa-miR-548ae-3p, hsa-miR-548ae-5p, hsa-miR-548ah-3p, hsa-miR-548aj-3p, hsa-miR-548aj-5p, hsa-miR-548ak, hsa-miR-548am-3p, hsa-miR-548am-5p, hsa-miR-548ap-5p, hsa-miR-548aq-3p, hsa-miR-548aq-5p, hsa-miR-548ar-5p, hsa-miR-548as-5p, hsa-miR-548au-5p, hsa-miR-548ay-5p, hsa-miR-548b-3p, hsa-miR-548b-5p, hsa-miR-548bb-5p, hsa-miR-548c-5p,
hsa-miR-548d-5p, hsa-miR-548e-5p, hsa-miR-548f-5p, hsa-miR-548g-5p, hsa-miR-548h-5p, hsa-miR-548i, hsa-miR-548j-3p, hsa-miR-548j-5p, hsa-miR-548o-5p, hsa-miR-548w, hsa-miR-548x-3p, hsa-miR-548x-5p, hsa-miR-548y, hsa-miR-551b-5p, hsa-miR-5571-5p, hsa-miR-5579-3p, hsa-miR-558, hsa-miR-5580-3p, hsa-miR-5589-3p, hsa-miR-5589-5p, hsa-miR-559, hsa-miR-564, hsa-miR-5692b, hsa-miR-5692c, hsa-miR-5693,
hsa-miR-5697, hsa-miR-5698, hsa-miR-5706, hsa-miR-574-3p, hsa-miR-574-5p, hsa-miR-580-3p, hsa-miR-590-3p, hsa-miR-598-3p, hsa-miR-607, hsa-miR-6083, hsa-miR-6085, hsa-miR-6086, hsa-miR-6127, hsa-miR-6129, hsa-miR-6130, hsa-miR-6133, hsa-miR-616-3p, hsa-miR-619-5p, hsa-miR-623, hsa-miR-625-5p, hsa-miR-626, hsa-miR-627-3p, hsa-miR-630, hsa-miR-6499-3p, hsa-miR-650,
hsa-miR-6504-3p, hsa-miR-6506-5p, hsa-miR-6508-3p, hsa-miR-6511a-5p, hsa-miR-6512-3p, hsa-miR-6514-5p, hsa-miR-6516-5p, hsa-miR-653-5p, hsa-miR-655-3p, hsa-miR-660-3p, hsa-miR-665, hsa-miR-670-3p, hsa-miR-6720-3p, hsa-miR-6720-5p, hsa-miR-6727-3p, hsa-miR-6734-3p, hsa-miR-6742-5p, hsa-miR-6744-3p, hsa-miR-6746-5p, hsa-miR-6747-3p, hsa-miR-6749-3p, hsa-miR-675-5p, hsa-miR-6750-5p, hsa-miR-6754-3p, hsa-miR-6754-5p,
hsa-miR-6759-3p, hsa-miR-6760-3p, hsa-miR-6761-5p, hsa-miR-6768-5p, hsa-miR-6769b-3p, hsa-miR-6771-5p, hsa-miR-6778-3p, hsa-miR-6780a-3p, hsa-miR-6785-5p, hsa-miR-6787-3p, hsa-miR-6790-5p, hsa-miR-6793-3p, hsa-miR-6795-3p, hsa-miR-6797-5p, hsa-miR-6802-3p, hsa-miR-6807-5p, hsa-miR-6808-5p, hsa-miR-6809-3p, hsa-miR-6812-3p, hsa-miR-6813-3p, hsa-miR-6813-5p, hsa-miR-6817-3p, hsa-miR-6822-5p, hsa-miR-6826-3p, hsa-miR-6833-3p,
hsa-miR-6834-5p, hsa-miR-6837-5p, hsa-miR-6839-5p, hsa-miR-6846-3p, hsa-miR-6849-3p, hsa-miR-6855-5p, hsa-miR-6856-3p, hsa-miR-6859-3p, hsa-miR-6861-5p, hsa-miR-6867-5p, hsa-miR-6869-5p, hsa-miR-6870-5p, hsa-miR-6873-3p, hsa-miR-6875-3p, hsa-miR-6875-5p, hsa-miR-6876-3p, hsa-miR-6878-3p, hsa-miR-6881-3p, hsa-miR-6883-5p, hsa-miR-6884-5p, hsa-miR-6885-3p, hsa-miR-6887-3p, hsa-miR-6893-5p, hsa-miR-6895-5p, hsa-miR-7-1-3p,
hsa-miR-7-5p, hsa-miR-7106-5p, hsa-miR-7107-5p, hsa-miR-7110-3p, hsa-miR-7111-3p, hsa-miR-7111-5p, hsa-miR-7114-5p, hsa-miR-7151-3p, hsa-miR-7160-5p, hsa-miR-765, hsa-miR-766-3p, hsa-miR-766-5p, hsa-miR-767-5p, hsa-miR-7703, hsa-miR-7845-5p, hsa-miR-7851-3p, hsa-miR-8055, hsa-miR-8056, hsa-miR-8063, hsa-miR-8065, hsa-miR-8073, hsa-miR-8081, hsa-miR-8082, hsa-miR-8084, hsa-miR-874-3p,
hsa-miR-875-5p, hsa-miR-877-3p, hsa-miR-921, hsa-miR-92a-3p, hsa-miR-92b-3p, hsa-miR-93-5p, hsa-miR-940, hsa-miR-944
